GABRE (Homo sapiens): relations recorded in curated interaction databases

GABRE interacts with ABCB8 (IntAct/BioGRID) [PMID 26186194, 28514442]; ALG9 (IntAct/BioGRID) [PMID 26186194, 28514442, 33961781]; B4GAT1 (BioGRID) [PMID 33961781]; BSCL2 (IntAct/BioGRID) [PMID 26186194, 28514442, 33961781]; CCPG1 (IntAct/BioGRID) [PMID 26186194, 28514442, 33961781]; CLCC1 (BioGRID) [PMID 26186194]; CNNM1 (IntAct/BioGRID) [PMID 26186194, 28514442]; CUX1 (BioGRID) [PMID 26186194]; ENTPD4 (IntAct/BioGRID) [PMID 26186194, 28514442, 33961781]; ENTREP3 (BioGRID) [PMID 26186194]; EPHB4 (IntAct/BioGRID) [PMID 26186194, 28514442, 33961781]; ERMP1 (IntAct/BioGRID) [PMID 26186194, 28514442, 33961781]; FADS1 (IntAct/BioGRID) [PMID 26186194, 28514442, 33961781]; FAM131B (BioGRID) [PMID 26186194]; FAM241B (IntAct/BioGRID) [PMID 26186194, 28514442]; FZD2 (BioGRID) [PMID 26186194, 33961781]; FZD6 (IntAct/BioGRID) [PMID 26186194, 28514442, 33961781]; GHITM (BioGRID) [PMID 26186194]; GP1BB (IntAct/BioGRID) [PMID 26186194, 28514442, 33961781]; GPAA1 (BioGRID) [PMID 26186194]; GPR89A (BioGRID) [PMID 26186194, 28514442]; GPR89B (IntAct/BioGRID) [PMID 26186194, 28514442]; GRAMD1A (IntAct/BioGRID) [PMID 26186194, 28514442, 33961781]; HLA-A (IntAct/BioGRID) [PMID 26186194, 28514442]; HMBS (IntAct/BioGRID) [PMID 26186194, 28514442, 33961781].
GABRE interacts with HNF4A (BIND) [PMID 14988562]; HNRNPL (BioGRID) [PMID 28611215]; HSPE1 (IntAct/BioGRID) [PMID 30021884]; KCNJ8 (BioGRID) [PMID 26186194]; KCNQ5 (IntAct/BioGRID) [PMID 26186194, 28514442, 33961781]; LMF2 (IntAct/BioGRID) [PMID 26186194, 28514442, 33961781]; LRRC15 (BioGRID) [PMID 33961781]; LSR (BioGRID) [PMID 26186194]; MIA3 (IntAct/BioGRID) [PMID 26186194, 28514442, 33961781]; PARVA (BioGRID) [PMID 33961781]; PIGM (BioGRID) [PMID 26186194]; PIGO (BioGRID) [PMID 26186194]; POMT1 (BioGRID) [PMID 26186194]; RP2 (BioGRID) [PMID 33961781]; SEC11A (BioGRID) [PMID 26186194, 33961781]; SGPP1 (IntAct/BioGRID) [PMID 26186194, 28514442, 33961781]; SLC39A6 (BioGRID) [PMID 26186194]; SLC47A1 (IntAct/BioGRID) [PMID 26186194, 28514442]; SLC4A2 (BioGRID) [PMID 26186194]; SLC7A2 (IntAct/BioGRID) [PMID 26186194, 28514442, 33961781]; SPCS2 (BioGRID) [PMID 26186194, 33961781]; STIM1 (BioGRID) [PMID 26186194]; TBL2 (BioGRID) [PMID 33961781]; TMED7 (BioGRID) [PMID 26186194]; TMEM39A (IntAct/BioGRID) [PMID 28514442].
GABRE interacts with TMTC3 (BioGRID) [PMID 26186194]; TTC17 (IntAct/BioGRID) [PMID 26186194, 28514442, 33961781].